SARS CoV 2 and COVID 19 pathway
Homo sapiens, Harmonizome dataset WikiPathways Pathways 2024

Link: https://www.wikipathways.org/pathways/WP4846.html
Set type: pathway
Association: protein-pathway associations from curated pathways
Measurement: association by literature curation

Genes (10):
SCARB1, TMPRSS2, SLC6A19, TMPRSS4, ACAT1, TLR7, ACE2, NRP1, CTSL, FURIN
